Organism: Homo sapiens
Source: Alliance of Genome Resources disease annotations
Evidence codes: IAGP association of genotype and phenotype

Associated genes (1):
- KITLG (KIT ligand): implicated, IAGP

Disease: familial progressive hyperpigmentation with or without hypopigmentation
A skin disease characterized by progressive, diffuse hyperpigmentation of variable intensity sometimes associated with cafe-au-lait macules and larger hypopigmented ash-leaf macules that has material basis in heterozygous mutation in the KITLG gene on chromosome 12q21.32.
Identifier: DOID:0111373
Synonyms: familial progressive hyperpigmentation; FPHH; melanosis universalis hereditaria; MUH
Parent terms: is a autosomal dominant disease; is a Hyperpigmentation
